Jund (jun D proto-oncogene, AP-1 transcription factor subunit) (part 1 of 4)
Mus musculus, TFLink, small- and large-scale evidence

Targets (12739):
Rfx7, Btf3l4, Rcor3, Scn3b, Zdhhc14, Ncbp3, Zbtb7b, Calhm2, Dennd2c, Wdfy4, Cpa2, Maip1, Rasd1, Gmppb, Atp8b4, Dnajb14, Zfp942, Sqor, H2bc14, Rfc4, Tas1r1, Pabpc4, Gga2, Papolg, Ccn2,
Gm10961, Zfp773, Sh2b2, Rnf8, Prrc2b, Scly, Slc35h1, Ammecr1l, Smg6, Prorp, Cops6, Tekt1, A530016L24Rik, Erlec1, Slamf1, Chid1, Arsa, Birc2, Cfap61, Nlrc3, Dclk1, Mfsd2b, Pcdhgb5, Crip2, Trim30d,
Ipo4, Cldn20, Ndufs7, Ece1, Sack1h, Bcl2, Pigo, Katnip, Tgm1, Mfn2, Csf1r, Ash2l, Kif16b, Asah1, Plscr2, Psmd14, Cpne2, Cdt1, Fbxw9, Fam32a, B2m, Abhd14b, Muc17, Herc4, Fa2h,
Nr4a3, Afmid, Bccip, Lingo1, Ormdl2, Acsl3, Ifit1bl1, Rhbdd1, Atxn7, Rdx, Mapk3, Asap1, H1f10, Dapk2, Slc38a6, Lrrc42, Ftl1, Unc119b, Cldn12, Xpr1, Fam78b, Mnt, Kazald1, Ccdc137, Rab7,
Fbxo38, Ubac2, Fzd9, Adss2, Stra6, Ifi211, Mrps21, Dbp, Rps23, Mpdu1, Phf11b, Mtap, Tada2a, Tor1aip2, Adprm, Gatad2b, Uxt, Rtraf, Ablim2, Fem1c, Sh3bp1, Got2, Unc13b, Akt2, Znhit6,
Nrros, Tex44, Hnrnpc, Traj37, Rad54l, Brox, Siah1a, Hs3st3a1, Papola, Capn5, Bcl9l, Marcksl1, Zrsr2-ps1, Cep170, Vezf1, Klf16, S100a1, Tgm2, Rpl3l, Prkg2, Vwa3a, Npepps, Cdpf1, Fcor, Flii,
Suv39h1, Tut7, Pitpnc1, Gramd1c, Cdkn2a, Pgf, Unc5a, B3glct, Cstad, Fbxo42, Iba57, Cep104, Lsg1, Gdf9, Ly75, Calhm5, Armh3, Hycc2, Tom1l1, Cndp2, Txn1, Socs5, Glg1, Mettl6, Supt20,
Pnkd, Eipr1, Arih1, Tank, Slc9a5, BC049762, Slc37a2, Dnajc10, Zfp704, Tamalin, Sufu, Zfp809, Fbxw8, Dnajb12, Rbm15b, Il1rl1, Aldh9a1, Plod1, Cebpz, Gapvd1, Omd, Acaa2, Kdm5a, Stam, Rnpepl1,
Caskin2, Isg20l2, Ccdc80, Gstp3, Fzr1, Cdkn1c, Zbtb21, Dram2, Tmem221, Psen1, Mrs2, Dnah2, Nudt18, Slc25a21, Tor4a, B3galt4, H2aj, Hint2, Cysrt1, Pcsk7, Crybg2, Arid1b, Uprt, Rsbn1l, Susd3,
Zfp932, Zfp940, Mmp17, Dok4, Mrps11, Evi5l, Yif1b, Hemk2, Araf, Tgfbrap1, Tyrobp, Gad2, Pogk, Slc11a2, Igkv14-111, Wbp1l, Ppp1r16a, Ptgfrn, Sf3b4, Wdr91, Col4a2, Thoc2l, Pdp1, Tox4, Gsk3a,
Tmem231, Shc1, Slfn5, Kcmf1, Notch1, Ggta1, Pramel12, Pgs1, Slc1a2, Clec4n, Rbm3, Cabp1, Dtwd2, Tas2r40, Ms4a13, Aipl1, Dnajc24, Klhdc3, Fdft1, Grpel2, Mus81, Abcb8, Bcl6, Slc35f5, Srrm1,
Il17rb, Atp6v0d2, Katnal1, Prmt2, Rnft1, Tfpi, Fzd7, Slc6a4, Vpreb1a, Tfb1m, Ddx31, Dennd6b, Pms2, Ccdc85c, Robo2, Slc7a6, Pcyox1, Togaram1, Lysmd1, Piezo1, Erich1, Dcun1d3, Stk32c, Ovgp1, Med9,
Dpm3, Cplane2, Hnrnpl, Angptl4, Ccng1, Atp2c2, Coa6, Dpagt1, Nudcd3, Mrc1, Lrr1, Irak1bp1, Gng5, Ust, Slc19a1, Upp1, Ankrd12, Sat1, Dctn2, Zfp414, Trf, F11r, Arfgap3, Otud4, Mr1,
Zfp384, Zfp738, Setd3, Abi1, Fhdc1, Atpaf2, Chpt1, Adra1b, Tars2, Dyrk2, Mks1, Ccdc102a, Slc4a1ap, Lca5, Acad11, Aff1, Pank1, Alkbh7, Eed, Mapkapk5, Wdr47, Ndufs1, Lmbrd2, Zwilch, Oxld1,
Tecpr2, Dcbld2, Atxn2l, Zfp286, Wdr81, Bud31, Cyria, Unc45a, Lrrc58, Anapc15, Amz1, Pde4d, Ints13, Srpra, 9930022D16Rik, Enpp2, Wdr43, Pla2g6, Atf5, Hnrnph3, Ube2v2, Slc30a6, St13, Fzd1, Rmdn3,
Dstn, Zfp105, Glrx5, Zfp180, Zpr1, Itih2, Fau, Dcaf4, Epha7, Pigm, Zfp944, Dusp18, Rmdn1, Tsen34, Gm10521, Dph2, Bivm, Crlf3, Ccdc47, Naprt, Reep3, Scgb1c1, Nebl, Eif3a, Pop7,
Slc25a38, Srprb, Wdr33, Elof1, Traj23, Lss, 4933415A04Rik, Edem3, Cblb, Bud23, Sec23a, Gm29094, Sel1l, Sgms1, Bnip3, Klrg1, B3gat3, Olfml3, Frs2, Ccdc88a, Arrdc3, Ttll10, Denr, Carhsp1, Vasp,
Zp1, Ddi2, Sema3b, Amdhd1, Zgrf1, Gm26920, Aar2, Rps14, Nipa2, Ahctf1, H2-Q7, Resf1, Rps6kb1, Kbtbd7, Dpysl2, Zfp639, Rexo4, Mien1, Creb3, Setd2, Rft1, Gm11175, Slc1a3, Utp23, Mettl5,
Nlrp1b, Trappc2l, Mtmr2, Srgn, Vti1a, Sesn3, Acox3, Atg14, Polr3g, C3, Adh5, Sertad2, Ikzf4, Lyzl1, Agk, H2bc7, Tmem179b, Tulp4, H2-T10, Btbd19, Lrtm2, Ifi47, Pias3, Gdpd3, Rhob,
Amer1, Metrn, Tmem11, Lbhd1, Chmp5, Yipf4, Drc4, Usf2, Hk2, Antxr2, Xpo5, Zswim9, Ube3a, Pak1ip1, Iffo2, Ext1, Pacsin3, Bcl11a, Scyl3, Ccr3, Serpinb2, Dcaf17, Gzme, Gtf2i, Hells,
Dennd1c, Klhl6, Cntrob, Ephb6, Usp27x, Rgcc, Slc25a25, Cacul1, Ndufb3, Thbs3, Cptp, Adgra1, Dnmbp, Smc3, Ssc5d, Phf24, Rgs1, Sec62, 3110001I22Rik, Cldnd1, Nkap, Plcb4, Zfyve26, Ccz1, Zmat2,
Satb1, Nid2, Six5, Actb, Polr1d, Senp6, Mmaa, Serpinb6a, Trak1, Tasor, Map2k4, Zfp128, Sat2, Gfra1, Armcx6, Slc36a2, Pdss1, Pvr, Pex3, Ppp1cb, Ahcyl1, Stub1, Mxd3, Scg5, Top2a,
H2-Eb1, Trbj1-1, Henmt1, Cep97, Cldn15, Cyb561d1, Mlxip, Sgcd, Ackr3, Ap4b1, Spout1, Ddb2, Ncoa6, Dync2li1, Camk2a, Maoa, Nsmce2, Zfp239, Celf6, Wars2, Emp1, Arhgef11, Sephs1, Usp18, Troap,
Pimreg, Slc6a19, Kcnk12, Timcc, Sass6, Aig1, 4930522L14Rik, Cacna1g, Ralgapa2, Tex14, Mbd4, Nsmaf, Ndufaf8, H2bc3, Ruvbl2, Arf2, Lasp1, Hnrnpa1, Rbx1, Cilk1, Rai1, Parp9, Khdrbs1, Arl1, Ttll13,
Slc25a15, Smcr8, Szt2, Kdm6b, Slc25a22, Rps21, Snx27, Mgat4d, Ppie, Elf5, Echs1, Zfp51, Ptafr, Mtif3, Phkg2, Trpt1, Mpv17l, Tomm6, Cr1l, Dennd4b, Gabarapl1, Aox1, Zfp764l1, Pla2g4a, Coq8a,
Lcn5, Ubr5, Slc41a1, Nars2, Tox2, Fads6, Slc25a5, Phkb, Brms1l, Malt1, Ncapg, Cnksr3, Psme4, Ube2b, Primpol, Pisd, Fndc3b, Ccdc91, Zfp212, Xpc, Fam174c, Fam98c, Cdadc1, Psmd10, Gpaa1,
Rsf1, Alg1, Clcn6, Bpgm, Npff, Hmgb1, Pon2, Ppp1r8, Msln, Elac2, Dcxr, Mapt, Tax1bp3, Mpdz, Pfas, Ms4a19, Uri1, Dbn1, Pigk, Rif1, Pfkfb2, Sting1, Chrna9, Ctbp2, Phip,
Kpnb1, Ttc12, Iqub, Gnaq, Gsto1, Ear14, Chrm3, 1700020N01Rik, Zbtb35, Gm13274, Zfp874b, Col7a1, Dnaja4, Parp6, Pcdhgc5, Pigv, Mark3, Cdc42ep1, Nup93, Hirip3, Git2, Agap1, Entpd7, Gadd45g, Crybb3,
Slc29a1, AY074887, Ccng2, Dlc1, Prkn, Slc7a6os, Mfsd1, Ighv8-9, Ints12, C1rl, Jdp2, P2rx4, Cmc4, Kcnh2, Acap2, Nlrc4, Cracr2b, Fosb, Trbv19, Zkscan3, Uqcr10, Esyt2, Cd55, Epsti1, Tuba1c,
Cnppd1, Mmp12, Gstt2, Cep126, Map1lc3a, Rilpl2, Fam72a, Tff1, Rpl23, Ffar4, Itpripl1, Cacnb2, Tlnrd1, Atp11c, Mapk8ip3, Togaram2, Pla2g5, Plod3, Gm5617, Eif3h, Camkk2, Rfx1, Hrob, Hook1, Mib1,
Cdk2ap1, Ube3b, Rhno1, Plek, Sf1, Nsun4, Cenpw, Zfp260, Odaph, Rfwd3, Clcn4, Usp22, Robo3, Dtd2, Polr3k, Unk, Gosr2, Zfp266, Trbc1, Ctu2, Elmo1, Thbs2, Lrrc63, St8sia4, Nnt,
Tnfrsf26, Igkv11-125, Spns3, Pcdh7, Plekhh3, Etv1, Krt86, Wdr6, Mtdh, Tmem129, Gm10160, Lypla2, Psme2, Zfp958, Upk1a, Zc3h14, Noc4l, Lair1, Hmga2, Setd6, Ccdc124, Ccdc141, Pdia3, Larp1b, Map2k2,
Map1a, Trim37, Sergef, Pcyox1l, Zkscan4, Mfap3, Tbc1d2b, Smim33, Zfp329, 1700009N14Rik, Edc4, Ngdn, Mdn1, Bsg, Wdr70, Ermn, Mical2, Btaf1, Ttk, Cep295nl, Tex261, Fbxo22, Irf9, Nrg1, Gart,
Spry1, Ppp1r2, Dazap1, Cd300lf, Arpp19, Trim16, Gripap1, Smim18, Aldh18a1, Rfxap, Chpf, Rac3, Zfp593os, Larp4, Adrb1, Lrrc49, Tsn, Polr2h, Tubb2b, Whr1, Uqcrc2, Vdr, Ddx42, Elp4, Clpx,
Mars1, Mylip, Srp72, Kpna6, Arl15, Sowahc, Ppp1r7, Haus3, Gstcd, Psmd7, Prdm4, Spag6, Llgl1, Per3, Sirpb1b, Selenos, Uba7, Tnnt1, Fam133b, Smarcd3, Zdhhc24, Traj56, Fosl2, Utp14a, Sgf29,
Raet1e, Scrib, Eif5b, Dab2, Rap1b, Cops7a, Fam110b, Adrm1, Gm28036, Phactr4, Sdr42e1, Pgbd1, Mbtps1, Esrra, Zbtb10, Plch2, Smim19, Gm28557, Elfn1, Rmnd5a, Lrif1, Spcs2, Lgals8, Ifi207, Rnf7l,
Zfp644, Zfr2, Nras, Ccdc62, Pan2, Psmg2, Bod1l, Gnpnat1, Pag1, Baz2b, Mmadhc, Rab4a, Zfp101, Nme4, Dcun1d1, Il2rb, Sox9, Ufsp2, Chsy1, Armc2, Wdr25, Mrpl24, Rbm27, 2310061I04Rik, Parp4,
Ptger1, Zfp811, Btbd1, Eny2, Ift172, Itga4, Fcgr3, Bcan, Ids, Rufy1, Celsr3, Clec1b, Tmem8b, Cep85, Glb1l, Mia3, Eno2, Ap1s3, Gm11992, Eif3l, Acadm, Cdc42bpb, Pcbp1, Col12a1, Esco1,
Plekhf2, Zkscan17, Rac1, Steap2, Nup88, Prpf3, Slc24a5, Pld1, Rwdd4a, Nudt17, Boll, Rbms3, Mapkbp1, Mtx1, Ptgs1, Med17, Tmem40, Prpf31, Tbxas1, Tmem267, Txlng, Zfp866, Tradd, Prdm9, Senp8,
Arl16, Pank4, Ppp4r2, Hoxc13, Erg28, Esr2, Dus4l, Sh2d6, Spag7, Zswim8, Zbtb45, Cyfip2, Ube2q1, Fhip2a, Cd34, Adar, Ttc33, Exoc6b, Slc2a8, Cox18, Gm10778, Hspbp1, Plau, Cenpe, Adora1,
S100a2, Atp5mk, Tomm22, Slc25a19, Ifit2, Stat3, Cenpo, Tmem68, Gm37389, Serinc3, Tmem38b, Npc1, Scamp2, Traf2, Lmnb1, Zfp444, Dnttip2, Ulbp1, 5730596B20Rik, Cd33, Igsf5, Osbpl8, Rcc1, Trp53rkb, Thy1,
Mars2, Fam162a, Polr1e, Cyp2w1, Plcl1, Ascl5, Natd1, Insig1, Dynlt4, Ubl5, Zfp318, Dgkq, Six1, Dnase1l1, Cyp20a1, Fam50b, Xdh, Sirpa, Coq10a, Zfp953, Prnp, Tlcd3a, Prkaca, Fkbp7, Tsen54,
Marchf8, Dcaf7, Ccdc12, Dnajc9, Lbx1, Cnpy3, Hax1, Slf1, Tpgs2, Tp63, Ppid, Ikzf2, Cpne3, Vps37d, Atp6v0a1, Smox, Arhgap8, Eif4e3, Isca1, Socs6, Cdc16, Ablim3, Atad2b, Ccdc150, Ubxn8,
Grm6, Rnf121, Hpse, Abca6, Tlcd3b, Slc7a11, Vsig10, Tpst2, Dlst, Rpl5, Mob4, Tubb2a, Cdyl2, Fnd3c2, Cbx1, Cdca7l, Zc3h12c, Sbf2, Tgs1, Moap1, Orai1, Champ1, Pex19, Gm42791, Dhdh,
Csrp2, Spn, Gprasp1, 1700069L16Rik, Pgk1, Ccnl2, Dpm2, Antkmt, Kmo, Spats2, Mcoln1, Tcf25, Elf4, Slc4a8, Ikbkg, Pros1, Slc36a4, Nod1, Agpat2, As3mt, Snrnp40, Cyp2ab1, Gtf2ird1, Mrpl20, Apba1,
Ankmy1, Tmem140, Tmem128, Pigz, Wdr11, Myef2, Wbp2, Arl14ep, Phf12, Nab1, Sdad1, Nup50, Ddr1, Ell2, Sp4, Sh2d4b, Slco2b1, 1700003F12Rik, Pard3b, Dars1, Tet1, Epc1, Atg4d, Kif2a, Dpm1,
Noxa1, 2010315B03Rik, Nicol1, Prickle3, Egr3, Ppox, Marco, Trbj2-2, Cox10, Spef1l, Gm20696, Rnf128, Tifa, Il20ra, Tango2, Arsb, Nudt2, Unc50, Dgkz, Slc25a20, St6galnac6, Tmem175, Chchd4, Polr2b, Sack1g,
Cox16, Sack1a, Gng7, Sir2l1, Fbxo36, Myc, Igkv2-109, Sparc, Tbc1d25, Mctp2, Rbm4b, Mgat2, Baz1a, 4930474N05Rik, Cpsf3, Hnrnpab, Zfp719, Hpgds, Nudt7, Chd6, Retreg3, Thap1, Rfc2, Ubr7, Alkbh6,
Trim67, Ddx25, Sos1, Zfp11, Setd1a, Abcd4, Polr3b, Coa4, Prag1, Ppp1r12a, Mapk10, Srxn1, Ttc38, 1810049J17Rik, Rnf13, Ctso, Avl9, Taok2, Arl6ip4, Asf1b, Sash3, Uap1l1, Cstb, 2610318N02Rik, Mcu,
Vrk3, Lgals3bp, Sppl2b, Lrrc14, Hnrnpm, Pdgfb, Fbxw4, Adsl, Rraga, Nadsyn1, Bzw1, Erbb3, Cd164l2, Krtap5-4, Srfbp1, Chchd6, Klk1b1, Slc12a7, Tnpo2, Smyd3, Medag, Strip1, Lratd2, Aicda, Inhca,
Fcgr4, Gm17324, Galnt11, Casd1, Rara, Ror1, Thoc1, Nob1, Timm23, Fntb, Zc2hc1c, Ap3m2, Apbb2, Gm8369, Pdlim3, Carmil1, Them6, Dscc1, Odc1, Cdk8, Flvcr1, Ctdp1, Tfrc, Plin5, Ing1,
2410002F23Rik, Plk2, Tspo, Gsdme, Cep63, Lefty1, Tbx21, A730061H03Rik, F3, Ddx55, Nsg2, Prxl2b, 2510039O18Rik, Nsun6, Epn1, Vgll4, Tram1, Orai2, Trmt2a, Smim26, Egf, Rhpn2, Tcta, Chn1, Ciao1,
Ppp6c, Tet3, H1f5, Cip2a, Ccdc181, Dock8, Cpeb3, Zbtb26, Irf4, Acd, Ndufa7, Clec7a, Sepsecs, Vwf, Ggct, Limch1, Vps13c, Slc27a4, Ogfod2, Cenpp, Hinfp, Cds2, Peli1, Slc7a2, Rras,
Dhodh, Slc25a24, Spata45, Iqgap3, B4galt7, Zfp457, Parm1, Rcor2, Hoga1, Adnp, Lrrc8e, Tubgcp5, Slc18b1, Trim24, Dynll2, Gm9949, Gnai2, Mpzl3, Rpl27a, Tnn, Smim14, Sra1, Auts2, Eral1, Pds5b,
Tmem204, Palm, 4921504E06Rik, Ampd2, Zfp385c, Plk1, Mgat1, Mrto4, C1qc, Gm5447, Adap2, Tfdp2, Ywhab, Slc35a3, Rps6kl1, Dzank1, Rab2b, Nbeal1, Akna, Nfe2l2, Agmo, Cox8a, Gon4l, Trmt1, Hnrnpa2b1,
Acta2, Akr7a5, Gm20521, Atxn7l3b, Sfmbt2, Mlycd, Mkx, Jpt1, Fuz, Itih5, Irak1, Sipa1l1, Ganab, Timm8b, Slc67a1, Ddx10, Arhgap33, Zfp715, Ankmy2, Smim17, Utp4, Ntpcr, Ptp4a1, Melk, Scap,
Ppdpf, Zmynd10, Psme3ip1, Cers6, Atp2a1, Ankib1, Higd1a, Wfdc3, Tppp3, Ppp2r5c, Xntrpc, Gm42878, Hint1, Klhl33, Flvcr2, Clta, Slc38a10, Atox1, Gusb, Irak2, Cd180, Cnnm4, Sesn2, Serpinb5, Decr2,
Gps2, Hilpda, Rpl6, Trappc10, Septin9, Cdkn1b, Radil, Gng4, Nkapl, Mtnd3, Mvp, Cyp2j6, Myg1, Wasl, Mcam, Zbtb24, Pex10, Mrpl51, H6pd, Ccdc174, Matr3, Catsperg1, Atp10d, Gnl2, Cep43,
Adck1, Efr3a, Pkd2l2, Usp5, Serinc4, Gzf1, Zfp667, Abhd15, Mocs1, Lpar3, Hormad2, Adgrl2, Tnni3, Plpp1, Ldlrad3, Eif4enif1, Ephx1, Exog, Igf1, Odad4, Znrf1, Gucd1, Or52b3, Cideb, Clybl,
Pitpnm1, Carinh, Rpl22l1, Eif4e, Hif1a, Vac14, Ankrd40, Ykt6, Fan1, Dgcr6, C1qtnf2, Slc38a12, Rgs18, Ryr3, Hexd, Alg14, Top3a, Hgsnat, Tmem115, Atp6ap2, Tmtc3, Lrmda, Prelid1, Hmg20a, Nemf,
Rab44, Smarcb1, Nudt1, Slc28a2, Ctsc, Rpl12, Ocm, Snx16, Rnd3, Srsf4, Pde6d, Rnf144b, Tnni1, Trmt11, Apoe, Ppp3ca, Zfp708, C2cd3, Gm10428, Acaa1a, Whrn, Ccdc40, Zbtb43, Pnpla6, Helz,
Scnm1, Mllt10, Zfp324, Nme5, Zhx3, Gin1, Osgin2, Mbnl3, Trnt1, Gnat1, Isoc2a, Tuba4a, Stk33, Pex5, Pnn, Six4, Mid2, Stard9, Rbm48, Hace1, 1810010H24Rik, Hemgn, Man2a1, Hck, Mrpl40,
Cnpy2, Lyn, Mrps30, Ythdf1, Usp21, Prkab1, Adh7, Mycbpap, Ammecr1, Pde4dip, Paqr7, Zfp217, Fam53b, Tctn3, Ddx47, Apeh, Nol10, Nedd1, Slc49a3, Zfp354c, Bltp3a, Naa35, Atad3a, Erfe, Ift43,
Cmtm6, Pld3, Rab3d, Ercc6, Lrsam1, Zc3h13, Cdc25c, Phka1, Cdc40, Cdkn2d, Hddc3, Calcrl, Mul1, Hbs1l, G3bp1, Naa16, Arl2bp, Spopl, Dnai1, Tnfsf14, Fbxo9, Gpi1, Tmem218, Cpsf6, Aldh1b1,
Cand2, Abhd6, Adcy8, Pigl, Akr1b1, Fut10, Nup42, Pef1, Cdh17, Tcf7l2, Ro60, Msl2, Sdhaf4, Itsn1, Casp6, Pigyl, Snx30, Idnk, Rai14, Rhoj, Csf2, Casp9, Zcchc9, Lrig2, Zfp383,
Il27ra, Sbds, Poglut2, Plekhj1, Il12rb2, Uck1, Alg8, Ky, Kyat1, Akt1, Prim1, Noc2l, Nat8l, Zfp281, Gm29394, Chpf2, Matcap1, Rgs14, Wdr44, Acot4, Tspan4, Zfp57, Smap1, Mrpl50, Dyrk1a,
Ankrd23, Mrpl53, Myh9, Recql5, Arhgef10l, Lcmt2, Ppm1m, Mrpl2, Trip10, Wdr75, Slco1a6, Bmp8a, Pycard, Adipor1, Nqo1, Prcp, Ctc1, Dcph1, Zup1, Rbm34, Zcchc3, Aimp1, Vstm5, Ehmt2, Trappc2,
Lrriq4, Hspb7, Prss50, Cdk19, Gstp1, Map4k3, Uqcrc1, Rab11fip1, Lgals1, Frg1, Yipf2, Gtf2h3, Vcan, Zfp142, Ppan, Dpf3, Ighmbp2, Fubp1, Gcc1, Gjb4, Fgd2, Acvr1c, Gab3, Lsm1, Uck2,
Zfp760, Vwa8, Ctrc, Rnf126, Gm21981, Traf3ip3, Homer3, Rrm2, Plscr1, Borcs6, Recql, Scg2, Yae1d1, Plpp3, Tmem54, Trim68, Mtmr12, Fam219a, Phlpp1, Wwtr1, Piga, Nudt13, Cdc37, Sumf2, Ctxn2,
Mtr, Bcl3, Nap1l1, Trim17, Grhl1, Cnn3, Pcmtd2, Gm15737, Ms4a12, Dnajc15, Id2, Or5an11, Zfp449, Cep20, Stxbp1, Vps26b, Sox4, Bax, Hoxa9, Spp1, Tyw2, Sod2, Bag2, Map3k5, Pop4,
Bcor, Kcnj3, Anp32b, Cln8, Zfp937, Syncrip, Glmn, Tbc1d10c, Gpr55, Cdk6, Spice1, Ccdc73, Oard1, Tmem141, Gm29609, Cycs, Trappc14, Zap70, Cdc20, Kbtbd6, Rcbtb1, Sidt2, Pole2, Pkn3, Gskip,
Ercc1, Pramel51, Adgra3, Pdia6, Phf21a, Spryd3, Setd5, St3gal2, Zfp948, Dedd, Vps26c, Fbxl14, Brpf1, Smg9, Chd8, Mmp14, Calm1, Pla2g15, Vamp1, Rab40c, Coil, Tspan31, Batf, Csf1, Ctsk,
Edem2, Adgre4, Fiz1, Prdm16, Prickle4, Kansl3, Mslnl, Mfge8, Ttc4, Ripk2, Map2k5, Zfp696, Usp31, Man2b2, Mcm4, Taco1, Chd2, Txnip, Pdzd11, Nup210, Prkrip1, Faf2, Nfu1, Mblac2, Utp18,
Cryz, Hspa1l, Tusc3, Immt, Med16, BC035044, Actr8, Luc7l2, Cacnb1, Sms, Dnmt3a, Itk, Tafa3, Iigp1c, Gpr157, Ptbp1, Tnfrsf9, Arhgdib, Ap1g2, Timp1, Ifna16, Ubald1, Zfp418, Coq6, Prkca,
Itga5, Sv2a, Tut1, Gask1b, Il5, Atp2c1, Sdc1, Kdg4, Agl, Nucb1, Cavin2, Shf, Csgalnact2, Art3, Xtbd1, Tent4b, Ttc21a, Exoc7, Cnn1, Ints6, Clba1, Smad4, Snai3, Rfx2, Pagr1a,
Creld2, Chmp2b, Heg1, Mapre3, Dmd, Pgp, Purb, Zgpat, Cenph, Lgalsl, Traf7, Trib1, Acadvl, Mrps18a, Ctbs, Xrcc2, Xpnpep3, Foxb2, Wdsub1, Tnk1, Dnase1l3, Eva1a, Bcl2l15, Rab29, Cbs,
Tmem70, Btbd7, Cenpl, Cep350, Srd5a1, Tstd3, Ell, Fhip2b, Tpp2, Hsd3b7, Naip5, Sox11, Tnfsf12, Commd1b, Hsd17b7, Frat2, Ccdc34, 9930111J21Rik1, B3gnt9, Ppm1a, Pum3, Polg, Pih1d2, Nmt2, Alg3,
Tada3, Pofut4, Mgam, Ppp1r11, Nuak2, Tes, Bdkrb1, Zfp976, Cblc, Elmo2, Rasa3, Slc46a3, Rps18, Cyth4, Cebpg, Htra3, Tomm40l, Mob2, Sfxn3, Tlr9, Snap29, Il31, Hmcn1, Tbca, Map3k2,
Hmgxb3, Ankrd6, Smim30, Nuf2, Cenpu, Ostf1, Atm, Napg, Ido2, Hsp90ab1, Ccdc90b, Ppm1l, Adam11, Pgd, Bok, Mageb3, Glod4, Plec, Elavl2, Ppp5c, Phf11a, C2cd2l, Anapc1, Bckdk, Smim20,
Mtor, Proser1, C1ql4, Angptl8, Pbx1, P2ry6, Bcas2, Ppp2r5b, Asns, Tom1l2, Tars1, Zfp607b, Eif1ad, Adora3, Opa1, Pxmp4, Tnfrsf18, Unc5d, Ankfy1, Slc13a4, Ints5, Slc38a9, Mrps34, Ahdc1, Rsrc2,
Srm, Spef1, Ehd4, Ndufs6, Tm4sf5, Cdca8, Tpmt, Il17rd, Msantd1, Ftdc2, Sh3rf1, Trim26, Slc22a21, Pdk1, Aifm1, Wdr7, Ebpl, Rbm39, Scamp3, Abcb9, Gars1, Msrb2, Gm12185, Gmip, Selenof,
Scaf1, Mdk, Zmynd12, Wdfy2, Ripor1, Mmp28, Rpl31, Pold2, Ttyh2, Zfp273, Pak3, Kcp, Atp13a3, Clk2, Agps, Nicn1, Kirrel2, Zbed3, Hdac1, Spg7, Xpo1, Tmem14a, Hhat, Abhd16a, Mitf,
Cul4b, Senp2, Sidt1, Klrb1c, Tmem71, Tti2, Dock11, Bbs4, Actr1b, Vmn1r78, Kdm6a, Mpv17l2, Mroh7, Brsk2, Hsd17b13, Acat3, Pa2g4, Eepd1, Tmem237, Glrp1, Ly6g6d, Apcs, 4833439L19Rik, Pdcl3, Rps6ka3,
Scarb2, Urah, Tmx4, Neu2, Ssx2ip, Krtcap2, Ebi3, Sell, Pnrc2, Prkd2, Dhdds, Swi5, Cox5b, Wdr37, Lsr, Camkk1, Tnfsf9, Aadacl2, Rps13, Rab14, Acadl, Lrrc28, Cetn3, Ermardl2, Tuba8,
Il21, Stim1, Mrps12, Riox1, Pbx2, Alpk1, Cnr2, Ang, Cpt1a, Tcn2, Gatm, Cpa4, Mgst2, Gpn2, Atp23, Rpl27, Zfp595, Rasgrp3, Med15, Pabpc1, Sirt2, Kdm4a, Sar1b, Slx4, Uchl3,
Vopp1, Paox, Uqcrfs1, Stimate, Tsacc, Ppef2, Atp6v0b, Col10a1, Fbxo10, Setbp1, Cdk20, Coprs, Tmcc2, Nudt16, Pafah2, Rab12, Klhl41, Ppp1r9b, Dync1li2, Gm13539, Ppm1j, Ctsl, Keap1, Axin1, Thbs4,
Fcgr2b, Rnf135, Gpr107, Pus3, Phgdh, Rap2c, Pdxp, Max, Nucb2, Prdx3, Lmbr1, Atp6v1e1, Ush1g, Plekha1, Fhl2, Rab24, Rbl1, Zfp334, Sec31a, Zcchc4, Ninl, Ing2, Baalc, Gbp6, Glce,
Neil1, Lilra6, Per1, Ndc80, Brd3, Hnrnph1, Bcl2a1b, Caprin2, Thoc6, Ilf3, Actrt3, Prkci, Miga1, Poldip2, Fgd5, Cd247, Itpk1, Klhdc9, Gpr85, 2610008E11Rik, Plp2, Srcin1, Kbtbd8, Setx, Gm15446,
Pigs, Actr6, Bmi1, Coa3, Tigd2, D3Ertd751e, Slc16a6, Wnt6, Hexim1, Mon1a, Ube3c, Pik3r1, Tgif1, Cbr4, Anapc16, Msmo1, Cep250, Slc25a40, Zfyve27, Slc16a11, Klhl12, Xylt2, Pcbp3, Strbp, Mideas,
Rps12, Bltp3b, Cd5, Pid1, Immp2l, Klhl8, Rps4x, Atp5mj, Zfp106, Unc13a, Tpm4, Bag5, Snx33, Npm3, Pltp, Utp15, Hnrnpf, Dpy19l1, Dus2, Vps33b, Fcho1, Gas2l3, Card19, Ap2m1, Dynlrb1,
Nudt21, Ppip5k1, Prdx5, Rnf20, Stpg2, Stx12, Nup58, Gpr34, Tmem33, Dpp9, Hsdl2, Lrrc40, Dop1a, Gpr155, Zbtb48, Hps4, Atp1b3, Zfp41, Rsbn1, Psmd12, Arhgap22, Plekhg4, Hnrnpdl, Gmfb, Otud1,
Mcub, Rnf7, Tbc1d4, Sash1, Uimc1, Zc2hc1a, 2310022A10Rik, Sec22c, Akr1cl, Dhrs11, Ptges, Ogg1, Ifi209, Rnasek, Ccdc136, Fbxo44, Cnot4, Csf2rb, Khsrp, Virma, Dnaaf1, Dcps, Angel1, Tm7sf3, Klhdc8b,
Gemin6, Rfng, Rabif, Phtf1, Rassf8, Filip1l, Sh2d3c, Gemin5, Emilin2, Ktn1, Nanp, E2f3, Ano7, Pkd2l1, Rnase10, Speer1d, Nfya, Acot13, Dusp11, Mta2, Zfp874a, Gorasp1, Arrdc1, Cenpb, Aak1,
Ppfia3, Zfp68, Lgr5, Itgb5, Sack1d, Il4ra, Slc48a1, Fn3krp, Tfam, Psd4, Pprc1, Triap1, Lrguk, Isy1, Ifi213, Slc35c1, Rpusd1, Tubd1, Muc13, Vrk2, Gimap1, Cyld, Rps25, Zfp429, Ncoa5,
Fam169a, Btg1, Apcdd1, Elf2, Depdc1a, Trmt1l, Ube2j1, Pecam1, Actn4, Porcn, Kri1, Stk38, Coq4, Zfp1006, Rnf144a, Alg6, Plaat5, Rprd1a, Tpm2, Fto, Tubg2, Rps15a, Tnfrsf17, Brms1, Bzw2,
Ccdc88c, Mrgbp, Ophn1, Mpc2, Ankrd54, Rhobtb2, Ankle1, Frg2f1, Inava, Pfkfb4, Eri2, Actr2, Jrkl, Dbf4, Perp, Mblac1, Capn7, Prpf8, Exo5, Rrad, Ppp2r5e, Arid2, Med27, Cemip, Drap1,
Bpnt2, Trp53i13, Mix23, Kmt2b, Myo9a, Raph1, Ube2w, 4930523C07Rik, Mettl25, Lrp8, Ereg, Lactb, Tal1, Tnfsf18, Zfp687, Bsdc1, Snx20, Gm21985, Gtf2h2, Zranb2, Zbtb39, Gm16181, Gm17349, Slc37a4, Slc25a12,
Piezo2, Lrrc23, Hsf2bp, Bhlhe40, Unc119, Anks1, Itga2, Hoxb13, Nol9, Hk3, Tmem184b, Pyurf, Sgcb, Spindoc, Cdk11b, Huwe1, Plaat3, Mtfp1, Ddx39a, 4930550C14Rik, Phf5a, Fam234a, Gm14325, Trim65, Lpar4,
N4bp2l1, Galk1, Camk2d, Qki, Myl3, Ndrg3, Stx7, Bola3, Tbc1d24, Zcchc10, H2-Ob, Bbof1, Vps28, Tyw3, Gm16253, Rfx5, Synj2bp, Dhx15, Mat2b, Pde8b, Cflar, Pgrmc2, Cdca3, Dffb, Rrp1,
BC029722, Gys1, Slc9a7, Fbxo21, Flot2, Mtarc1, AI987944, Fars2, Nop53, Slc5a11, Cetn4, Golph3, Ccer2, Tmem106a, Lima1, Cstf2, Gfod2, Ccdc87, Zfp12, Ncln, Caml, F2rl1, Serpinh1, Hcfc2, Tbpl1,
Tagap, Zfp35, Tyw1, Arhgap10, Procr, Dip2c, Ldlrad4, Asl, Col15a1, Tm6sf1, Zfp385b, Dtx2, Espl1, Baiap3, Cd59a, Entpd6, Il1r2, Atg16l2, Exo1, Uba5, Ca1, Arcn1, Gdpgp1, Dennd1b, Tmem158,
Padi4, Plscr4, Rbbp8, Smc5, Ms4a6b, Thumpd1, Fam227a, Ndufa12, Clu, Sla2, Samm50, Def6, Dnal1, Tpd52l2, Stim2, Eif4a3, Grn, Vdac1, Nox1, Septin8, Or2ag2b, Spire2, Swap70, Ms4a1, Lmf1,
Cox7a2l, Sirt1, Cdc42bpa, Cdc20b, Coq8b, Sh3tc1, Skap2, Atp1a1, Ipo11, Me2, Hexa, Nfx1, Rpe, Garin2, Lilrb4a, Ppp3cb, Tnpo1, Phf23, Sbk3, Cdc7, Atg13, Cuedc1, Surf1, Ybx1, Manf,
S100pbp, Zfp523, Lats2, Pikfyve, Kdelr1, P2rx1, Glrx3, Pnpla2, Naa12, Lilrb4b, Erbin, Adpgk, Hp, Vars1, Brpf3, Dgcr8, Zfp1003, Gdpd1, Atp10a, Sptlc1, Tbk1, Ednrb, Txndc2, Ms4a4c, Ppcs,
Scyl2, Dhrs7, Vit, Cfap299, Rbm6, Cd48, Lamc1, Pidd1, Col24a1, Brix1, Slc25a32, Slc24a2, Rmp64, Klc3, Ap5b1, Trappc11, Dis3, Igf2bp3, Cpsf4, Tnfsfm13, Slc12a6, Dock3, Fam178b, Kctd1, Stmn1,
Mrpl11, Shld1, Mipol1, Tmem126a, Mindy4, Clca4b, Fam124b, Tspyl3, Ccnt2, C1qtnf12, Slc23a1, Prss23, Tmem232, Rab11a, Kbtbd2, Tor1aip1, Npm1, Zbtb41, Eif2b1, Trav12-2, Mysm1, Paip2, Fam110c, Myl4, Cox7a2,
Lysmd3, Gpr39, Mrtfa, Tmem37, Slc35a5, Gla, Mgme1, Mroh1, Ahsa1, Lztr1, Lonrf3, Tenm2, H1f2, Tmem9b, Cpt2, Rnf40, Gm20503, Fancc, Rbmxl1, Slc68a1, Pdpn, Pcgf2, E4f1, Nuak1, Hspd1,
Rtkn2, Polr3c, 1700056E22Rik, Sprtn, Cpa6, Focad, Coro1a, Pstk, Stk40, Sun2, Arhgap23, Scgb1a1, Msn, Diaph3, Pou6f1, Trim46, Nr1d1, Fcf1, Slc16a10, Zfp605, Crygc, Zfp46, Ranbp6, Pdk2, Slc23a2,
Myo1g, Csdc2, Pigp, Zmym4, Agbl5, Aim2, Tsr3, Fank1, Cd200r1, Parva, Map6, Slc39a7, Rtca, Rexo5, Etfrf1, Serpina3g, Tanc1, Atp5pb, Hcfc1, Pithd1, Gcdh, Dync1li1, Pwwp3a, Fam229b, Depdc1b,
Pcmtd1, Necap2, Dapk1, Mettl28, Adam32, Zbtb14, Gpr84, Zpbp2, Wasf1, Orc2, Hnrnpk, Arhgap21, Ern1, Trim12c, Spdye4b, Dynlt1, Plxna4, H60b, Trio, Cnnm2, Stag1, Kin, Egln3, Riox2, Rundc3a,
Ythdf2, Atp5pf, Tlr3, Psma6, Gtf2a2, Slc9a4, Trafd1, Mier1, Scarb1, Galk2, Tbcel, Sacm1l, Cct5, Kif1b, Zfp113, Nab2, Ptprj, Plcg2, Acbd7, Erich2, Zswim3, Nod2, Cripto, Trbv3, Catspere2,
Tmem26, Mttp, Epn3, Phtf2, Psmb1, Amer3, Ifngr2, Sec24c, Efcab3, Slc26a8, Galr1, Alas1, Optn, Sacs, Cln5, Ppat, Gapdh, Fam187b, Isoc2b, Fam76b, Cinp, Fdxacb1, 2700049A03Rik, Mad1l1, Pbk,
Ccl24, Utp20, Slc46a1, Pycr1, Tlr5, Uvssa, Homer1, Mnat1, Nradd, Pxdn, Rgs7, Mettl27, Rbck1, Wdr59, Rubcn, Tbc1d20, Cherp, Rprd1b, Pigt, Rnf19b, Habp4, Slc75a1, Bclaf1, Yipf3, Wdr73,
Ipo7, H2ac21, Col6a2, Lrpap1, Grik4, Npcd, Steap1, Kif26a, Tomt, Rnf38, St7, Oxr1, Gm5431, Inpp5f, Taf5, Arl10, Vamp2, Cfap53, Idua, Fcrl1, Adat3, Rapgef2, Scaf8, Bfar, Haus8,
Yipf7, Fbxo31, Phf20l1, Zxdc, Trrap, Rit1, Plekhg2, Ticam1, Tcf4, Trip11, Eef2kmt, Trim59, Pdhb, Prkag2, Gsc, Enho, Nit2, Pou4f1, Map3k1, Gm13271, Ubqln2, Aspscr1, Mmut, Ess2, Zdhhc12,
Sptlc2, Gipr, Eif5a, Fam53a, Herc2, Ifit3, Kpna3, Rbm45, Copz1, Gata3un, Siral2, Stil, Wdtc1, Dck, Plet1, Pusl1, Spon2, Sinhcaf, Tmem185b, Kdm1a, Nudcd2, Ptpre, Trim80, Mex3b, Ormdl1,
Agpat3, Zfp473, Galnt1, Akr1b10, Pdcd2, Rad51, Zfp799, H3c1, Lage3, Odf2, Mrpl42, Tcp11l2, Cby1, Snrpb, Sprr1a, Cdca7, Cep131, Fgfr3, P3h4, Edem1, Tomm70a, Ets1, Tap2, Urb2, Otc,
Sc5d, Gm266, Uqcr11, Megf8, Ap3m1, Nln, Washc5, Srpk3, Cyb5r4, Hmox2, Kcna3, Sbno1, Sntb2, Aurkb, Enoph1, Sult1d1, Ociad2, Cdh24, Gpkow, Pot1a, Zfp786, Eno1, Vta1, Adcy9, Itpa,
Als2, Hltf, Irf5, St6galnac4, Pgghg, Ostc, Dennd1a, Trgv7, Ifitm10, Phrf1, Fgf7, Ctxn1, Cep128, Tbc1d32, Ciao3, Il15, Map3k7, Ankrd22, Ylpm1, Mypop, Sec23ip, P4hb, Stk4, Apol7e, Entrep2,
Gbp10, Calr, Rnf24, Adamts12, Slc23a4, Sh2b3, Kcna7, Spink6, Lrrd1, Trem1, Camk2n2, Adm, Ascc1, H2-M3, Siglece, Nvl, Ildr1, Eid1, Nap1l4, Xcl1, Csnk1g3, Sbsn, Smim15, Dusp28, Dnajc21,
Zfp598, Mdp1, Map3k15, Dnm1l, Ppp1ca, Fam107b, LTO1, Vash1, Pmm1, Cdc73, Cabcoco1, Gm20695, Rbm7, Slc35a2, Foxp4, Bmp2, Hmgcl, Zbtb37, Arc, P2ry14, Ptk2, Lpgat1, Josd1, Gm28845, Rhot1,
Evi2a, Rassf4, Adprh, Synrg, Nars1, Ttbk2, Lactb2, Tmtc2, Ttc39b, Snai1, Flt1, Jarid2, B3gnt3, Crtc1, Ier5, Gm11168, Utp6, Rpusd3, Ccn1, Gss, Sdf2l1, Rrp36, Ropn1l, Taf8, Slitrk2,
Wdcp, Clcn5, Usp53, Atl1, Gm15517, Prdm11, Ipo13, Pcsk9, Fkbpl, Hras, Mrpl54, Scn1b, Arf6, Cfap221, Chi3l1, F2rl2, Rrm2b, Kdelr2, Vps13d, Ccdc162, Cers2, Grpel1, Zfyve19, Or12j3, P2rx6,
Gm20517, Tasor2, Ppm1h, Foxred2, Slc25a46, Srpk1, H2-D1, Papss1, Secisbp2l, Tgfbr2, Trit1, Ndufaf2, Ulk3, Spc24, Zfp867, Adgrg6, Parp3, Rpn2, Fhad1, Kdm3b, Lgr6, Zhx2, Cd101, Trim3, Cdc23,
Vcpip1, Jak2, Cd83, Ripor2, Gm20479, Ctsb, Uqcc1, Mrps31, Hspb6, Kctd6, Atp6v0d1, Taf1c, Zfp563, Rftn2, Vps37c, Adprhl1, Rab3il1, Homez, Kdr, Zfp956, Wnt11, Nme8, Aasdh, Usp2, R3hcc1l,
Pnpo, Tmem181a, Ankrd34a, Ddr2, Rnd2, Atp2a2, Timm44, Oma1, Acbd4, Gclc, Ticam2, Rplp2, Vps4a, Ccnyl1, Cxcl14, Rxrb, Nr0b2, Tkt, Ms4a4b, Banp, Tgfb3, Cyren, Sfswap, Ppp2r5a, Grb14,
Zfp60, Eif4ebp2, Sigirr, Emc2, Chchd7, Pias1, Armcx1, Stam2, Ephb4, Tmem62, Ercc6l, Klf3, Kiaa1522, Mettl14, Gba1, Map7d2, Ccar1, Cfap298, Ccn3, Arl5b, Mettl15, Dcp1a, Aamp, Plxnb2, Slc9a8,
Fdx1, Kyat3, Tnfrsf11a, Helq, Arl6ip5, Epg5, Kctd5, Gpr65, Smim11, Pip5k1c, Vps16, Cbr1, Kat14, Clcc1, Madcam1, Snx13, Immp1l, Tbc1d19, Golt1b, Atp1a3, Tdrkh, Stard13, Bora, Mknk1, Slc6a21
